Organism: Rattus norvegicus
Source: Rat Genome Database disease ontology annotations
Evidence codes: ISO sequence orthology; ISS sequence or structural similarity

Genes annotated directly (1):
- Spart (spartin): ISO from CTD; ISO from OMIM; ISO from ClinVar PMID:12134148; 1 more

Disease: Troyer syndrome
A hereditary spastic paraplegia that is characterized by spasticity of the leg muscles, progressive muscle weakness, paraplegia, muscle wasting in the hands and feet (distal amyotrophy), small stature, developmental delay, learning disorders, speech difficulties (dysarthria), and mood swings, and has material basis in a mutation of the SPG20 gene.
Identifier: DOID:0050886
Synonyms: autosomal recessive spastic paraplegia 20; autosomal recessive spastic paraplegia Troyer type; autosomal recessive spastic paraplegia type 20; childhood-onset spastic paraparesis with distal muscle wasting; Cross-McKusick syndrome; hereditary spastic paraplegia 20
Parent terms: is a autosomal recessive disease; is a hereditary spastic paraplegia
